Disease: Liver diseases
Species: Homo sapiens
Database: DisGeNET, curated associations
UMLS: C0023895
Class: Disease or Syndrome

Associated genes (72):
- AFP (alpha fetoprotein): score 0.40; CTD; 1 papers
- GPT (glutamic--pyruvic transaminase): score 0.40; CTD; 1 papers
- ABCB4 (ATP binding cassette subfamily B member 4): score 0.40; CTD; 1 papers
- SERPINA1 (serpin family A member 1): score 0.40; CTD; 6 papers
- TNF (tumor necrosis factor): score 0.40; CTD; 1 papers
- GGT1 (gamma-glutamyltransferase 1): score 0.38; CTD; 1 papers
- NR1H4 (nuclear receptor subfamily 1 group H member 4): score 0.38; CTD; 1 papers
- ATP7B (ATPase copper transporting beta): score 0.36; CTD; 1 papers
- HMOX1 (heme oxygenase 1): score 0.35; CTD; 3 papers
- MMP9 (matrix metallopeptidase 9): score 0.35; CTD; 1 papers
- NPC1 (NPC intracellular cholesterol transporter 1): score 0.35; CTD; 1 papers
- CCL2 (C-C motif chemokine ligand 2): score 0.35; CTD; 1 papers
- NFKB1 (nuclear factor kappa B subunit 1): score 0.34; CTD; 1 papers
- NOS2 (nitric oxide synthase 2): score 0.34; CTD; 1 papers
- CSF3 (colony stimulating factor 3): score 0.32; CTD; 1 papers
- MTHFR (methylenetetrahydrofolate reductase): score 0.32; CTD; 1 papers
- SCO1 (synthesis of cytochrome C oxidase 1): score 0.32; CTD; 1 papers
- CCR2 (C-C motif chemokine receptor 2): score 0.32; CTD; 1 papers
- ALPL (alkaline phosphatase, biomineralization associated): score 0.31; CTD; 1 papers
- COL3A1 (collagen type III alpha 1 chain): score 0.31; CTD; 1 papers
- NQO1 (NAD(P)H quinone dehydrogenase 1): score 0.31; CTD; 2 papers
- HSPA1A (heat shock protein family A (Hsp70) member 1A): score 0.31; CTD; 1 papers
- SORT1 (sortilin 1): score 0.31; CTD; 1 papers
- SRSF5 (serine and arginine rich splicing factor 5): score 0.31; CTD; 1 papers
- TIMP3 (TIMP metallopeptidase inhibitor 3): score 0.31; CTD; 1 papers
- CYP7B1 (cytochrome P450 family 7 subfamily B member 1): score 0.31; CTD; 1 papers
- HPGDS (hematopoietic prostaglandin D synthase): score 0.31; CTD; 1 papers
- CRISPLD2 (cysteine rich secretory protein LCCL domain containing 2): score 0.31; CTD; 1 papers
- ACTA2 (actin alpha 2, smooth muscle): score 0.30; CTD; 1 papers
- AHR (aryl hydrocarbon receptor): score 0.30; CTD; 2 papers
- ALAD (aminolevulinate dehydratase): score 0.30; CTD; 1 papers
- ALOX5AP (arachidonate 5-lipoxygenase activating protein): score 0.30; CTD; 1 papers
- BCL2L1 (BCL2 like 1): score 0.30; CTD; 1 papers
- CCK (cholecystokinin): score 0.30; CTD; 1 papers
- CD3D (CD3 delta subunit of T-cell receptor complex): score 0.30; CTD; 1 papers
- CD86 (CD86 molecule): score 0.30; CTD; 1 papers
- CD79B (CD79b molecule): score 0.30; CTD; 1 papers
- CCR1 (C-C motif chemokine receptor 1): score 0.30; CTD; 1 papers
- LTB4R (leukotriene B4 receptor): score 0.30; CTD; 1 papers
- CYP1A2 (cytochrome P450 family 1 subfamily A member 2): score 0.30; CTD; 1 papers
- ENO3 (enolase 3): score 0.30; CTD; 1 papers
- GABRR2 (gamma-aminobutyric acid type A receptor subunit rho2): score 0.30; CTD; 1 papers
- GRK5 (G protein-coupled receptor kinase 5): score 0.30; CTD; 1 papers
- HK3 (hexokinase 3): score 0.30; CTD; 1 papers
- IL1RAP (interleukin 1 receptor accessory protein): score 0.30; CTD; 1 papers
- IL9R (interleukin 9 receptor): score 0.30; CTD; 1 papers
- IL11 (interleukin 11): score 0.30; CTD; 1 papers
- INS (insulin): score 0.30; CTD; 1 papers
- ITGB6 (integrin subunit beta 6): score 0.30; CTD; 1 papers
- JUP (junction plakoglobin): score 0.30; CTD; 1 papers
- SERPINE1 (serpin family E member 1): score 0.30; CTD; 1 papers
- RAC1 (Rac family small GTPase 1): score 0.30; CTD; 1 papers
- RNASE6 (ribonuclease A family member 6): score 0.30; CTD; 1 papers
- SC5D (sterol-C5-desaturase): score 0.30; CTD; 1 papers
- ST8SIA1 (ST8 alpha-N-acetyl-neuraminide alpha-2,8-sialyltransferase 1): score 0.30; CTD; 1 papers
- SOD1 (superoxide dismutase 1): score 0.30; CTD; 1 papers
- SULT1E1 (sulfotransferase family 1E member 1): score 0.30; CTD; 1 papers
- TGM1 (transglutaminase 1): score 0.30; CTD; 1 papers
- TM4SF4 (transmembrane 4 L six family member 4): score 0.30; CTD; 1 papers
- TXN (thioredoxin): score 0.30; CTD; 1 papers
- TYROBP (transmembrane immune signaling adaptor TYROBP): score 0.30; CTD; 1 papers
- IL1R2 (interleukin 1 receptor type 2): score 0.30; CTD; 1 papers
- SOCS1 (suppressor of cytokine signaling 1): score 0.30; CTD; 1 papers
- NRP1 (neuropilin 1): score 0.30; CTD; 1 papers
- SOCS3 (suppressor of cytokine signaling 3): score 0.30; CTD; 1 papers
- DDAH1 (dimethylarginine dimethylaminohydrolase 1): score 0.30; CTD; 1 papers
- AMACR (alpha-methylacyl-CoA racemase): score 0.30; CTD; 1 papers
- LAT (linker for activation of T cells): score 0.30; CTD; 1 papers
- MRPS23 (mitochondrial ribosomal protein S23): score 0.30; GENOMICS_ENGLAND; 1 papers
- TREM1 (triggering receptor expressed on myeloid cells 1): score 0.30; CTD; 1 papers
- ASAH2 (N-acylsphingosine amidohydrolase 2): score 0.30; CTD; 1 papers
- GNG8 (G protein subunit gamma 8): score 0.30; CTD; 1 papers
